pum1
Homo sapiens, Harmonizome dataset GeneRIF Biological Term Annotations

pumilio RNA-binding family member 1. This gene encodes a member of the PUF family, evolutionarily conserved RNA-binding proteins related to the Pumilio proteins of Drosophila and the fem-3 mRNA binding factor proteins of C. elegans. The encoded protein contains a sequence-specific RNA binding domain comprised of eight repeats and N- and C-terminal flanking regions, and serves as a translational regulator of specific mRNAs by binding to their 3' untranslated regions. The evolutionarily conserved function of the encoded protein in invertebrates and lower vertebrates suggests that the human protein may be involved in translational regulation of embryogenesis, and cell development and differentiation. Alternatively spliced transcript variants encoding different isoforms have been described. [provided by RefSeq, Jul 2008] (NCBI Entrez Gene Database, 9698)

Set type: biological term
Association: gene-biological term associations from literature-supported statements describing functions of genes
Measurement: association by literature curation

Genes (5):
ATXN1, MED15, MIR222, CDKN1B, PUM1
